MP_ABNORMAL_PARADOXICAL_SLEEP_PATTERN
Mus musculus, MSigDB 2026.2.Mm, Mammalian Phenotype Ontology

any anomaly in the frequency or duration of the sleep stage in which dreams occur and the body undergoes marked changes including rapid eye movement, loss of reflexes, and increased pulse rate and brain activity

Exact source: MP:0012288

Members (24):
Atp1a3, Npas2, Lep, Fosb, Fos, Mbnl2, Cacna1b, Hcrtr2, Ghrhr, Adcy3, Nalcn, Tfap2b, Il6, Nacc1, Mchr1, Nos2, Upf3b, Chrm3, Hcrt, Npsr1, P2rx7, Sik3, St3gal4, Tshr
